# response to xenobiotic stimulus

Organism: Macaca mulatta
Source: Gene Ontology annotations
Aspect: biological process
Evidence codes: IBA biological aspect of ancestor; IEA electronic annotation; ISS sequence or structural similarity

Any process that results in a change in state or activity of a cell or an organism (in terms of movement, secretion, enzyme production, gene expression, etc.) as a result of a stimulus from a xenobiotic, a compound foreign to the organism exposed to it. It may be synthesized by another organism (like ampicilin) or it can be a synthetic chemical.

Genes annotated directly (2):
- HTR2A (5-hydroxytryptamine receptor 2A): involved in, IBA; IEA
- MYC (MYC proto-oncogene, bHLH transcription factor): involved in, IEA; ISS

Genes annotated directly: involved in, IEA (39):
- A0A5F7ZXU2
- ADAM17 (ADAM metallopeptidase domain 17)
- AHR (aryl hydrocarbon receptor)
- AHRR (aryl-hydrocarbon receptor repressor)
- CCND1 (cyclin D1)
- CD38 (CD38 molecule)
- CDK4 (cyclin dependent kinase 4)
- CTNNB1 (catenin beta 1)
- FBN1 (fibrillin 1)
- GATA4 (GATA binding protein 4)
- GATA6 (GATA binding protein 6)
- GCLM (glutamate-cysteine ligase modifier subunit)
- HTR2B (5-hydroxytryptamine receptor 2B)
- LCK (LCK proto-oncogene, Src family tyrosine kinase)
- NCKAP1L (NCK associated protein 1 like)
- NFATC2 (nuclear factor of activated T cells 2)
- NXPE3 (neurexophilin and PC-esterase domain family member 3)
- OXSR1 (oxidative stress responsive kinase 1)
- PRICKLE1 (prickle planar cell polarity protein 1)
- PTPRM (protein tyrosine phosphatase receptor type M)
- SCN11A (sodium voltage-gated channel alpha subunit 11)
- SFRP1 (secreted frizzled related protein 1)
- SFRP2 (secreted frizzled related protein 2)
- SLC22A12 (solute carrier family 22 member 12)
- SLCO1B1 (solute carrier organic anion transporter family member 1B1)
- SLCO1B3 (solute carrier organic anion transporter family member 1B3)
- SRP68 (signal recognition particle 68)
- TENT4A (terminal nucleotidyltransferase 4A)
- TGFBR2 (transforming growth factor beta receptor 2)
- THBS1 (thrombospondin 1)
- TOP1 (DNA topoisomerase I)
- TP53 (tumor protein p53)
- TP53I13 (tumor protein p53 inducible protein 13)
- TRAF3IP2 (TRAF3 interacting protein 2)
- UBE2B (ubiquitin conjugating enzyme E2 B)
- VAV1 (vav guanine nucleotide exchange factor 1)
- VAV2 (vav guanine nucleotide exchange factor 2)
- VAV3 (vav guanine nucleotide exchange factor 3)
- WNK4 (WNK lysine deficient protein kinase 4)

Further genes annotated to more specific terms (85):
- FBP1 (fructose-bisphosphatase 1)
- NUDT15 (nudix hydrolase 15)
- HTR1B (5-hydroxytryptamine receptor 1B)
- ARNT (aryl hydrocarbon receptor nuclear translocator)
- PPM1F (protein phosphatase, Mg2+/Mn2+ dependent 1F)
- ANKRD1 (ankyrin repeat domain 1)
- LOC114675607
- SULT1C4 (sulfotransferase family 1C member 4)
- UPP2 (uridine phosphorylase 2)
- UGT2A3 (UDP glucuronosyltransferase family 2 member A3)
- GSTP1 (glutathione S-transferase pi 1)
- RORA (RAR related orphan receptor A)
- CYP2D6 (cytochrome P450 family 2 subfamily D member 6)
- CYP2B6 (cytochrome P450 family 2 subfamily B member 6)
- RBBP9 (RB binding protein 9, serine hydrolase)
- SULT2A1 (sulfotransferase family 2A member 1)
- AS3MT (arsenite methyltransferase)
- CYP2W1 (cytochrome P450 family 2 subfamily W member 1)
- GSTM2 (glutathione S-transferase mu 2)
- CYP2C9 (cytochrome P450, family 2, subfamily C, polypeptide 43)
- CYP2C19 (cytochrome P450 family 2 subfamily C member 19)
- CYP2S1 (cytochrome P450 family 2 subfamily S member 1)
- CYP2U1 (cytochrome P450 family 2 subfamily U member 1)
- CYP1B1 (cytochrome P450 family 1 subfamily B member 1)
- CYP1D1 (cytochrome P450 family 1 subfamily D member 1)
- A0A5F7ZH34
- UGT1A1 (UDP glucuronosyltransferase 1 family, polypeptide A1)
- CYP4F11 (cytochrome P450 family 4 subfamily F member 11)
- LOC678691 (cytochrome P450 family 2 subfamily D member 6)
- GSTA3 (glutathione S-transferase alpha 3)
- MRPS6 (mitochondrial ribosomal protein S6)
- CYP2G2 (cytochrome P450 family 2 subfamily G member 2)
- FMO2 (flavin containing dimethylaniline monoxygenase 2)
- CYP1A2 (cytochrome P450 family 1 subfamily A member 2)
- CYP2A29 (cytochrome P450 family 2 subfamily A member 29)
- GSTA4 (glutathione S-transferase alpha 4)
- CYP2C76 (cytochrome P450 family 2 subfamily C member 76)
- F6Z1B3
- LOC678688 (cytochrome P450 family 2 subfamily E member 1)
- HEMK2 (HemK methyltransferase 2, ETF1 glutamine and histone H4 lysine)
- ACER2 (alkaline ceramidase 2)
- AADAC (arylacetamide deacetylase)
- RBM22 (RNA binding motif protein 22)
- GPLD1 (glycosylphosphatidylinositol specific phospholipase D1)
- GSTO2 (glutathione S-transferase omega 2)
- AKR1C1 (aldo-keto reductase family 1, member C1 (dihydrodiol dehydrogenase 1; 20-alpha (3-alpha)-hydroxysteroid dehydrogenase))
- SULT1C3 (sulfotransferase family 1C member 3)
- CYP2E1 (cytochrome P450 family 2 subfamily E member 1)
- FMO4 (flavin containing dimethylaniline monoxygenase 4)
- KCNH2 (potassium voltage-gated channel subfamily H member 2)
- LOC720405 (UDP-glucuronosyltransferase 2A2)
- A0A1D5Q1A9
- CYP2C8 (cytochrome P450 family 2 subfamily C member 8)
- ABCB11 (ATP binding cassette subfamily B member 11)
- CYP2J2 (cytochrome P450 family 2 subfamily J member 2)
- CYP2C18 (cytochrome P450 family 2 subfamily C member 18)
- CYP1A1 (cytochrome P450 family 1 subfamily A member 1)
- TPMT (thiopurine S-methyltransferase)
- CYP46A1 (cytochrome P450 family 46 subfamily A member 1)
- ARNT2 (aryl hydrocarbon receptor nuclear translocator 2)
- CYP26B1 (cytochrome P450 family 26 subfamily B member 1)
- CYP2A24 (cytochrome P450, family 2, subfamily A, polypeptide 24)
- SULT1B1 (sulfotransferase family 1B member 1)
- CYP26A1 (cytochrome P450 family 26 subfamily A member 1)
- ABHD10 (abhydrolase domain containing 10, depalmitoylase)
- BPHL (biphenyl hydrolase like)
- FMO5 (flavin containing dimethylaniline monoxygenase 5)
- PRKCE (protein kinase C epsilon)
- CYP2A23 (cytochrome P450, family 2, subfamily A, polypeptide 23)
- GSTM4 (glutathione S-transferase mu 4)
- NR1I2 (nuclear receptor subfamily 1 group I member 2)
- CYP2C93 (cytochrome P450 family 2 subfamily C member 93)
- CRHBP (corticotropin releasing hormone binding protein)
- KCNQ1 (potassium voltage-gated channel subfamily Q member 1)
- A0A5F7ZNA4
- DPYD (dihydropyrimidine dehydrogenase)
- NKX3-1 (NK3 homeobox 1)
- CYP2R1 (cytochrome P450 family 2 subfamily R member 1)
- ADIPOQ (adiponectin, C1Q and collagen domain containing)
- CYP3A43 (cytochrome P450 family 3 subfamily A member 43)
- CERS1 (ceramide synthase 1)
- PPM1E (protein phosphatase, Mg2+/Mn2+ dependent 1E)
- GAS6 (growth arrest specific 6)
- AOX1 (aldehyde oxidase 1)
- S100A12 (S100 calcium binding protein A12)

Identifier: GO:0009410
Parent terms: is a response to chemical
Child terms with annotated genes: cellular response to xenobiotic stimulus (91)
